Gene class: Elevated expression in Platelets (cell type) (part 2 of 2)
Species: Homo sapiens
Database: Human Protein Atlas

Genes, continued:
- MED16: (cell type enhanced, 70.4 nCPM)
- MEPCE: (cell type enhanced, 17.0 nCPM)
- MFN2: (cell type enhanced, 260.5 nCPM)
- MFNG: (cell type enhanced, 138.0 nCPM)
- MFSD1 (major facilitator superfamily domain containing 1): (cell type enhanced, 581.7 nCPM)
- MFSD2B: (cell type enhanced, 180.5 nCPM)
- MGAT4B: (cell type enhanced, 60.4 nCPM)
- MGLL (monoglyceride lipase): (cell type enhanced, 603.0 nCPM)
- MIF4GD: (cell type enhanced, 129.6 nCPM)
- MIGA2: (cell type enhanced, 125.4 nCPM)
- MINDY1: (cell type enhanced, 476.3 nCPM)
- MISP3: (cell type enhanced, 52.3 nCPM)
- MKRN1: (cell type enhanced, 409.0 nCPM)
- MLC1: (cell type enhanced, 42.2 nCPM)
- MLH3: (cell type enhanced, 344.7 nCPM)
- MLXIP: (cell type enhanced, 81.9 nCPM)
- MMD: (cell type enriched, 2538.3 nCPM)
- MMP1: (cell type enhanced, 35.1 nCPM)
- MOB1A: (cell type enhanced, 782.3 nCPM)
- MOB1B: (cell type enhanced, 650.6 nCPM)
- MOB2: (cell type enhanced, 356.8 nCPM)
- MOB3C: (cell type enriched, 7.1 nCPM)
- MORC1: (cell type enhanced, 39.5 nCPM)
- MPIG6B: (group enriched, 59.1 nCPM)
- MPL: (cell type enhanced, 111.2 nCPM)
- MPP1: (cell type enhanced, 1825.7 nCPM)
- MSANTD3: (cell type enhanced, 35.2 nCPM)
- MSANTD3-TMEFF1: (cell type enhanced, 8.5 nCPM)
- MSN: (cell type enhanced, 881.1 nCPM)
- MT-ATP8: (cell type enhanced, 317.0 nCPM)
- MTFR1L: (cell type enhanced, 290.2 nCPM)
- MTPN: (cell type enhanced, 1974.9 nCPM)
- MTURN (maturin, neural progenitor differentiation regulator homolog): (cell type enriched, 1052.5 nCPM)
- MYCT1: (group enriched, 108.9 nCPM)
- MYH9: (cell type enhanced, 1643.8 nCPM)
- MYL12A: (cell type enhanced, 4562.3 nCPM)
- MYL6: (cell type enhanced, 6269.6 nCPM)
- MYL9: (cell type enhanced, 2067.6 nCPM)
- MYLK: (cell type enhanced, 660.1 nCPM)
- NAA60: (cell type enhanced, 16.9 nCPM)
- NAP1L1: (cell type enriched, 4031.3 nCPM)
- NAT8B: (cell type enhanced, 396.6 nCPM)
- NCBP2L: (cell type enhanced, 17.0 nCPM)
- NCK2: (cell type enhanced, 915.4 nCPM)
- NCKIPSD: (cell type enhanced, 70.5 nCPM)
- NCOA4: (cell type enhanced, 1775.9 nCPM)
- NDST1: (cell type enhanced, 160.9 nCPM)
- NDUFA6: (cell type enhanced, 472.4 nCPM)
- NDUFAF3 (NADH:ubiquinone oxidoreductase complex assembly factor 3): (cell type enhanced, 516.9 nCPM)
- NDUFS5: (cell type enhanced, 1273.5 nCPM)
- NEXN: (cell type enhanced, 1327.1 nCPM)
- NFE2: (cell type enhanced, 651.5 nCPM)
- NOMO1: (cell type enhanced, 29.5 nCPM)
- NPPA: (cell type enhanced, 12.7 nCPM)
- NR5A1 (nuclear receptor subfamily 5 group A member 1): (cell type enhanced, 11.3 nCPM)
- NRGN: (cell type enriched, 12504.2 nCPM)
- NT5C3A: (cell type enriched, 1661.6 nCPM)
- NT5M: (group enriched, 723.4 nCPM)
- NTAN1 (N-terminal asparagine amidase): (cell type enhanced, 40.8 nCPM)
- NTRK1: (cell type enhanced, 15.5 nCPM)
- NUTF2: (cell type enhanced, 374.7 nCPM)
- OAZ1: (cell type enhanced, 6103.5 nCPM)
- ODC1: (cell type enhanced, 972.8 nCPM)
- OR1L8: (cell type enhanced, 2.8 nCPM)
- OR2B6: (cell type enriched, 76.2 nCPM)
- OR2M4: (cell type enhanced, 1.4 nCPM)
- OR4D1: (cell type enhanced, 2.8 nCPM)
- OR5C1: (cell type enhanced, 1.4 nCPM)
- OR8B12 (olfactory receptor family 8 subfamily B member 12): (cell type enriched, 5.6 nCPM)
- ORAI1: (cell type enhanced, 2.8 nCPM)
- ORAI2: (cell type enhanced, 339.8 nCPM)
- OST4 (oligosaccharyltransferase complex subunit 4, non-catalytic): (cell type enhanced, 5797.9 nCPM)
- OTUD5: (cell type enhanced, 151.0 nCPM)
- OXER1: (cell type enhanced, 4.2 nCPM)
- P2RX1: (cell type enhanced, 508.7 nCPM)
- P2RY1: (cell type enhanced, 202.4 nCPM)
- P2RY12: (group enriched, 537.9 nCPM)
- PANX1: (cell type enhanced, 88.8 nCPM)
- PARK7: (cell type enhanced, 982.3 nCPM)
- PARVB: (cell type enhanced, 751.8 nCPM)
- PCGF5: (cell type enhanced, 524.0 nCPM)
- PCSK6: (cell type enhanced, 341.8 nCPM)
- PCTP: (cell type enhanced, 104.1 nCPM)
- PCYT1B (phosphate cytidylyltransferase 1B, choline): (cell type enhanced, 146.8 nCPM)
- PDCD10: (cell type enhanced, 661.9 nCPM)
- PDE5A: (cell type enhanced, 551.1 nCPM)
- PDGFA: (cell type enhanced, 609.9 nCPM)
- PDGFB: (cell type enhanced, 59.3 nCPM)
- PDLIM1: (cell type enhanced, 1473.2 nCPM)
- PDLIM7: (cell type enhanced, 255.0 nCPM)
- PEAR1: (cell type enriched, 316.1 nCPM)
- PECAM1: (cell type enhanced, 486.1 nCPM)
- PEX39: (cell type enhanced, 84.7 nCPM)
- PF4: (group enriched, 1436.7 nCPM)
- PF4V1: (group enriched, 2136.8 nCPM)
- PGRMC1: (cell type enhanced, 1900.3 nCPM)
- PHETA2: (cell type enhanced, 7.0 nCPM)
- PHTF2 (putative homeodomain transcription factor 2): (cell type enhanced, 289.1 nCPM)
- PIK3CB: (cell type enhanced, 498.6 nCPM)
- PIK3IP1: (cell type enhanced, 122.7 nCPM)
- PIP4K2A (phosphatidylinositol-5-phosphate 4-kinase type 2 alpha): (cell type enhanced, 968.6 nCPM)
- PIP4P2: (cell type enhanced, 361.3 nCPM)
- PITPNM2: (cell type enhanced, 259.5 nCPM)
- PKHD1L1: (group enriched, 503.5 nCPM)
- PKM: (cell type enhanced, 1678.6 nCPM)
- PLA2G12A: (cell type enriched, 499.9 nCPM)
- PLAAT1: (cell type enhanced, 147.6 nCPM)
- PLEKHO1: (cell type enhanced, 1194.6 nCPM)
- PNMA1: (cell type enhanced, 344.2 nCPM)
- PNP: (cell type enhanced, 208.2 nCPM)
- POLR2G: (cell type enhanced, 265.9 nCPM)
- PPBP: (group enriched, 141.1 nCPM)
- PPM1A: (cell type enhanced, 410.4 nCPM)
- PPP3R1: (cell type enhanced, 18.2 nCPM)
- PRDX6: (cell type enhanced, 1131.5 nCPM)
- PRKAB2 (protein kinase AMP-activated non-catalytic subunit beta 2): (cell type enhanced, 101.7 nCPM)
- PRKAR1B: (cell type enhanced, 803.5 nCPM)
- PRKAR2B (protein kinase cAMP-dependent type II regulatory subunit beta): (cell type enhanced, 1661.4 nCPM)
- PRKCB: (cell type enhanced, 762.8 nCPM)
- PRKCD: (cell type enhanced, 142.6 nCPM)
- PROS1: (cell type enhanced, 328.6 nCPM)
- PROSER2: (cell type enhanced, 77.6 nCPM)
- PRR7: (cell type enhanced, 60.6 nCPM)
- PRTFDC1: (cell type enhanced, 108.4 nCPM)
- PRUNE1 (prune exopolyphosphatase 1): (cell type enhanced, 177.6 nCPM)
- PSMB8: (cell type enhanced, 73.3 nCPM)
- PSTPIP2: (cell type enhanced, 411.0 nCPM)
- PTAFR: (cell type enhanced, 94.8 nCPM)
- PTCRA: (cell type enriched, 3217.0 nCPM)
- PTGDR: (cell type enhanced, 84.8 nCPM)
- PTGIR: (cell type enriched, 312.0 nCPM)
- PTGS1: (cell type enhanced, 1502.3 nCPM)
- PTP4A2 (protein tyrosine phosphatase 4A2): (cell type enhanced, 485.6 nCPM)
- PTPN12: (cell type enhanced, 922.6 nCPM)
- PTPN18: (group enriched, 1048.0 nCPM)
- PTPRN: (cell type enhanced, 57.7 nCPM)
- PTTG1IP: (cell type enhanced, 436.9 nCPM)
- PYCR2: (cell type enhanced, 25.3 nCPM)
- PYGL (glycogen phosphorylase L): (cell type enhanced, 280.7 nCPM)
- R3HDM4: (cell type enhanced, 566.7 nCPM)
- RAB11A: (cell type enhanced, 1542.8 nCPM)
- RAB1B (RAB1B, member RAS oncogene family): (cell type enhanced, 410.8 nCPM)
- RAB27B: (cell type enhanced, 1213.7 nCPM)
- RAB31 (RAB31, member RAS oncogene family): (cell type enhanced, 594.3 nCPM)
- RAB32: (cell type enhanced, 1558.4 nCPM)
- RAB33A: (cell type enhanced, 21.2 nCPM)
- RAB37: (cell type enhanced, 435.0 nCPM)
- RAB6B: (cell type enhanced, 138.0 nCPM)
- RAB8A: (cell type enhanced, 660.9 nCPM)
- RAP1B: (cell type enhanced, 1970.3 nCPM)
- RAP2B: (cell type enhanced, 810.8 nCPM)
- RASA3: (cell type enhanced, 31.0 nCPM)
- RASGRP2 (RAS guanyl releasing protein 2): (group enriched, 1342.3 nCPM)
- RBBP6: (cell type enhanced, 1001.6 nCPM)
- RBM38: (cell type enhanced, 330.8 nCPM)
- RBPMS2: (cell type enhanced, 125.6 nCPM)
- RBX1: (cell type enhanced, 1074.8 nCPM)
- RD3L: (cell type enhanced, 19.8 nCPM)
- RDH11: (cell type enhanced, 46.5 nCPM)
- RENBP: (cell type enhanced, 62.1 nCPM)
- RGS10: (cell type enhanced, 4189.4 nCPM)
- RGS18 (regulator of G protein signaling 18): (group enriched, 6662.3 nCPM)
- RGS6: (cell type enhanced, 448.0 nCPM)
- RHD: (cell type enhanced, 73.4 nCPM)
- RHOF: (cell type enhanced, 341.4 nCPM)
- RIOK3 (RIO kinase 3): (cell type enhanced, 1067.8 nCPM)
- RIPOR2: (group enriched, 2770.6 nCPM)
- RIPOR3: (cell type enhanced, 223.6 nCPM)
- RIT1: (cell type enhanced, 304.8 nCPM)
- RLN1: (cell type enhanced, 2.8 nCPM)
- RNF11: (cell type enhanced, 742.7 nCPM)
- RNF208: (cell type enhanced, 67.7 nCPM)
- RPA1: (cell type enhanced, 166.2 nCPM)
- RSPH14: (cell type enhanced, 63.4 nCPM)
- RSPH9: (cell type enhanced, 122.5 nCPM)
- RSU1: (cell type enhanced, 736.8 nCPM)
- RTN2: (cell type enhanced, 139.3 nCPM)
- RUFY1: (cell type enriched, 1848.9 nCPM)
- RUFY4: (cell type enhanced, 9.8 nCPM)
- RXFP2: (cell type enhanced, 2.8 nCPM)
- RYBP: (cell type enhanced, 157.6 nCPM)
- SAMD14: (cell type enhanced, 73.1 nCPM)
- SAV1: (cell type enhanced, 230.0 nCPM)
- SCGB1C1: (cell type enriched, 28.3 nCPM)
- SCGB1C2 (secretoglobin family 1C member 2): (cell type enriched, 56.4 nCPM)
- SCN1B (sodium voltage-gated channel beta subunit 1): (cell type enhanced, 260.3 nCPM)
- SCYGR4: (cell type enriched, 7.0 nCPM)
- SEC14L1: (cell type enhanced, 851.3 nCPM)
- SELP: (cell type enriched, 579.5 nCPM)
- SEMA4D: (cell type enhanced, 219.5 nCPM)
- SEPTIN1: (cell type enhanced, 112.3 nCPM)
- SEPTIN11: (cell type enhanced, 517.8 nCPM)
- SEPTIN6: (cell type enhanced, 304.1 nCPM)
- SERF2 (small EDRK-rich factor 2): (cell type enhanced, 4269.6 nCPM)
- SERINC3: (cell type enhanced, 373.6 nCPM)
- SH2B3 (SH2B adaptor protein 3): (cell type enhanced, 145.4 nCPM)
- SH2D1A: (cell type enhanced, 2.8 nCPM)
- SH3BGRL: (cell type enhanced, 793.2 nCPM)
- SH3BGRL2: (group enriched, 950.0 nCPM)
- SH3BGRL3 (SH3 domain binding glutamate rich protein like 3): (cell type enhanced, 11941.1 nCPM)
- SH3TC2: (cell type enhanced, 91.7 nCPM)
- SIAE: (cell type enhanced, 108.5 nCPM)
- SIAH2: (cell type enhanced, 286.7 nCPM)
- SIGLEC12: (cell type enhanced, 1.4 nCPM)
- SIGLEC7: (cell type enhanced, 8.4 nCPM)
- SLA2: (cell type enhanced, 447.0 nCPM)
- SLC10A3 (solute carrier family 10 member 3): (cell type enhanced, 146.5 nCPM)
- SLC18A2: (cell type enhanced, 87.5 nCPM)
- SLC2A11: (cell type enhanced, 23.9 nCPM)
- SLC2A3: (cell type enhanced, 623.0 nCPM)
- SLC35D3: (group enriched, 18.4 nCPM)
- SLC35E1: (cell type enhanced, 9.8 nCPM)
- SLC38A12: (cell type enhanced, 64.9 nCPM)
- SLC40A1: (group enriched, 987.0 nCPM)
- SLC44A2: (cell type enhanced, 377.5 nCPM)
- SLC50A1: (cell type enhanced, 136.6 nCPM)
- SLC6A4: (cell type enhanced, 63.3 nCPM)
- SLC8A3: (cell type enhanced, 80.6 nCPM)
- SLFN14: (cell type enriched, 156.9 nCPM)
- SLX4: (cell type enhanced, 74.8 nCPM)
- SMIM1: (cell type enhanced, 201.8 nCPM)
- SMIM3: (cell type enriched, 914.7 nCPM)
- SMIM5: (group enriched, 416.9 nCPM)
- SMOX: (cell type enriched, 917.1 nCPM)
- SMPD1: (cell type enhanced, 132.6 nCPM)
- SNAP23: (cell type enhanced, 1140.4 nCPM)
- SNAP29: (cell type enhanced, 211.6 nCPM)
- SNCA: (cell type enhanced, 1210.8 nCPM)
- SNN: (cell type enriched, 651.8 nCPM)
- SNRPN: (cell type enhanced, 320.5 nCPM)
- SOCS2: (cell type enhanced, 94.7 nCPM)
- SPARC: (cell type enhanced, 2263.9 nCPM)
- SPDYC: (cell type enhanced, 55.0 nCPM)
- SPHK1: (cell type enhanced, 132.4 nCPM)
- SPIN2B: (cell type enhanced, 29.6 nCPM)
- SPNS3: (cell type enhanced, 42.3 nCPM)
- SPOCD1: (group enriched, 184.9 nCPM)
- SPTB: (cell type enhanced, 79.1 nCPM)
- SPX: (cell type enhanced, 111.1 nCPM)
- SRC: (cell type enhanced, 119.8 nCPM)
- SRGN: (cell type enhanced, 3182.9 nCPM)
- SRSF6 (serine and arginine rich splicing factor 6): (cell type enhanced, 42.2 nCPM)
- SRSF8: (cell type enhanced, 242.2 nCPM)
- SSX2IP: (cell type enhanced, 540.4 nCPM)
- STAC: (cell type enhanced, 99.1 nCPM)
- STARD8: (cell type enhanced, 25.5 nCPM)
- STK4: (cell type enhanced, 437.0 nCPM)
- STMP1: (cell type enhanced, 569.1 nCPM)
- STOM (stomatin): (cell type enhanced, 1321.0 nCPM)
- STON2 (stonin 2): (cell type enhanced, 1148.6 nCPM)
- STRN4: (cell type enhanced, 176.0 nCPM)
- STX11: (cell type enhanced, 228.9 nCPM)
- STX1A: (cell type enhanced, 93.3 nCPM)
- STXBP2: (cell type enhanced, 480.7 nCPM)
- SUCNR1: (cell type enhanced, 94.7 nCPM)
- SUPT4H1: (cell type enhanced, 22.5 nCPM)
- SUSD1: (cell type enhanced, 220.0 nCPM)
- SUSD3: (cell type enhanced, 122.5 nCPM)
- SVIP: (cell type enhanced, 911.3 nCPM)
- SYTL4: (cell type enhanced, 233.9 nCPM)
- TACC3: (cell type enhanced, 255.4 nCPM)
- TAGLN2: (cell type enhanced, 5153.5 nCPM)
- TAL1: (cell type enhanced, 523.7 nCPM)
- TALDO1: (cell type enhanced, 1605.8 nCPM)
- TANGO2: (cell type enhanced, 121.0 nCPM)
- TAX1BP3: (cell type enhanced, 339.4 nCPM)
- TBC1D20: (cell type enhanced, 317.9 nCPM)
- TBPL1: (cell type enhanced, 217.5 nCPM)
- TBXA2R: (cell type enhanced, 361.1 nCPM)
- TBXAS1: (cell type enhanced, 327.3 nCPM)
- TDRKH: (cell type enhanced, 46.7 nCPM)
- TENT5C: (cell type enhanced, 251.4 nCPM)
- TGFB1 (transforming growth factor beta 1): (cell type enhanced, 2842.4 nCPM)
- TGFB1I1: (cell type enhanced, 211.1 nCPM)
- THAP11: (cell type enhanced, 53.6 nCPM)
- THBS1: (cell type enhanced, 634.2 nCPM)
- THEM5: (group enriched, 67.7 nCPM)
- TIA1: (cell type enhanced, 35.2 nCPM)
- TIMP1: (cell type enhanced, 3245.3 nCPM)
- TLK1: (cell type enhanced, 1024.7 nCPM)
- TLN1: (group enriched, 5578.5 nCPM)
- TM2D2: (cell type enhanced, 182.1 nCPM)
- TM6SF1: (cell type enhanced, 77.6 nCPM)
- TMBIM1: (cell type enhanced, 633.8 nCPM)
- TMCC2: (cell type enhanced, 89.1 nCPM)
- TMEM120B: (cell type enhanced, 176.6 nCPM)
- TMEM140 (transmembrane protein 140): (cell type enriched, 1010.3 nCPM)
- TMEM158: (cell type enhanced, 227.9 nCPM)
- TMEM17: (cell type enhanced, 22.6 nCPM)
- TMEM185A (transmembrane protein 185A): (cell type enhanced, 74.6 nCPM)
- TMEM204: (cell type enhanced, 64.7 nCPM)
- TMEM219: (cell type enhanced, 514.1 nCPM)
- TMEM39B: (cell type enhanced, 62.2 nCPM)
- TMEM40 (transmembrane protein 40): (cell type enhanced, 2578.0 nCPM)
- TMEM50A: (cell type enhanced, 1152.6 nCPM)
- TMEM64: (cell type enhanced, 135.4 nCPM)
- TMEM91: (group enriched, 549.2 nCPM)
- TMSB15A: (cell type enhanced, 15.4 nCPM)
- TMSB15B: (cell type enhanced, 7.0 nCPM)
- TMSB4X (thymosin beta 4 X-linked): (cell type enhanced, 38486.1 nCPM)
- TNFSF13B: (cell type enhanced, 93.0 nCPM)
- TNFSF4: (cell type enriched, 441.8 nCPM)
- TOLLIP: (cell type enhanced, 215.6 nCPM)
- TOR4A: (cell type enhanced, 36.7 nCPM)
- TP53TG3D: (cell type enhanced, 8.4 nCPM)
- TPM3: (cell type enhanced, 1752.3 nCPM)
- TPM4: (cell type enhanced, 3392.8 nCPM)
- TPP1: (cell type enhanced, 35.1 nCPM)
- TPRG1L: (cell type enhanced, 79.0 nCPM)
- TPST2: (cell type enhanced, 1201.6 nCPM)
- TRAPPC1: (cell type enhanced, 490.8 nCPM)
- TRAPPC2: (cell type enhanced, 132.6 nCPM)
- TRAPPC3L: (cell type enriched, 146.5 nCPM)
- TREML1: (cell type enriched, 2534.0 nCPM)
- TRGV5: (cell type enhanced, 1.4 nCPM)
- TRIM10: (cell type enhanced, 1.4 nCPM)
- TRIM15: (cell type enhanced, 1.4 nCPM)
- TRIM58: (group enriched, 1454.7 nCPM)
- TRMT1: (cell type enhanced, 74.8 nCPM)
- TSC22D1: (cell type enhanced, 3505.7 nCPM)
- TSC22D3: (cell type enhanced, 1434.1 nCPM)
- TSPAN18: (cell type enhanced, 167.9 nCPM)
- TSPAN2: (cell type enhanced, 57.7 nCPM)
- TSPAN32: (cell type enhanced, 115.6 nCPM)
- TSPAN33: (cell type enriched, 987.6 nCPM)
- TSPAN9: (cell type enhanced, 284.6 nCPM)
- TST: (cell type enhanced, 226.5 nCPM)
- TTC24: (cell type enhanced, 2.8 nCPM)
- TTC33: (cell type enhanced, 132.8 nCPM)
- TTYH3 (tweety family member 3): (cell type enhanced, 101.2 nCPM)
- TUBA4A: (cell type enhanced, 3539.4 nCPM)
- TUBB1: (cell type enriched, 7732.1 nCPM)
- TUBB2A: (cell type enhanced, 315.1 nCPM)
- TXNL4B (thioredoxin like 4B): (group enriched, 324.9 nCPM)
- TZMP1 (transition zone microprotein 1): (cell type enhanced, 152.2 nCPM)
- UBA7: (group enriched, 338.3 nCPM)
- UBALD2 (UBA like domain containing 2): (cell type enhanced, 225.9 nCPM)
- UBE2V1: (cell type enhanced, 54.8 nCPM)
- UBL4A: (group enriched, 435.5 nCPM)
- UCP2: (cell type enhanced, 332.4 nCPM)
- UIMC1: (cell type enhanced, 311.9 nCPM)
- UNC13D: (cell type enhanced, 156.3 nCPM)
- UQCRH: (cell type enhanced, 1633.0 nCPM)
- USF2: (cell type enhanced, 401.1 nCPM)
- USP20: (cell type enhanced, 94.4 nCPM)
- UXS1: (cell type enhanced, 330.9 nCPM)
- VAMP7: (cell type enhanced, 114.2 nCPM)
- VAPB (VAMP associated protein B and C): (cell type enhanced, 209.0 nCPM)
- VASP: (cell type enhanced, 358.2 nCPM)
- VCL: (cell type enriched, 3001.4 nCPM)
- VDAC3: (cell type enhanced, 581.4 nCPM)
- VEGFC: (cell type enhanced, 100.2 nCPM)
- VKORC1: (cell type enhanced, 4.2 nCPM)
- VPS28: (cell type enhanced, 274.9 nCPM)
- WBP2: (cell type enhanced, 904.3 nCPM)
- WDR1: (cell type enhanced, 1221.3 nCPM)
- WFDC1 (WAP four-disulfide core domain 1): (cell type enhanced, 213.6 nCPM)
- WIPF1 (WAS/WASL interacting protein family member 1): (cell type enhanced, 898.7 nCPM)
- WIPI1: (cell type enhanced, 211.7 nCPM)
- WNT1: (cell type enhanced, 1.4 nCPM)
- WNT11: (cell type enhanced, 25.4 nCPM)
- WRNIP1 (WRN helicase interacting protein 1): (cell type enhanced, 190.3 nCPM)
- WWC3: (cell type enhanced, 169.4 nCPM)
- XK: (cell type enhanced, 247.0 nCPM)
- XPNPEP1: (cell type enhanced, 447.5 nCPM)
- YIF1B: (cell type enhanced, 253.1 nCPM)
- YOD1: (cell type enhanced, 123.1 nCPM)
- YWHAH: (group enriched, 2830.9 nCPM)
- YWHAZ: (cell type enhanced, 1779.7 nCPM)
- ZBTB34: (cell type enhanced, 52.2 nCPM)
- ZCCHC17: (cell type enhanced, 357.7 nCPM)
- ZFAND2B: (cell type enhanced, 145.5 nCPM)
- ZGLP1: (cell type enhanced, 26.8 nCPM)
- ZNF175: (cell type enhanced, 34.0 nCPM)
- ZNF185: (cell type enhanced, 255.8 nCPM)
- ZNF257: (cell type enhanced, 119.9 nCPM)
- ZNF367: (cell type enhanced, 83.2 nCPM)
- ZNF547: (cell type enriched, 2.8 nCPM)
- ZNF700: (cell type enhanced, 2.8 nCPM)
- ZNF778: (cell type enriched, 320.5 nCPM)
- ZNF792 (zinc finger protein 792): (cell type enhanced, 26.9 nCPM)
- ZNF80: (group enriched, 2.8 nCPM)
- ZYX: (cell type enhanced, 23.9 nCPM)
